neural plate (part 1 of 3)
Danio rerio, Alliance of Genome Resources curated wild-type expression

Portion of tissue that is the earliest recognizable dorsal ectodermal primordium of the central nervous system present near the end of gastrulation before infolding to form the neural keel; consists of a thickened pseudostratified epithelium.

Identifier: ZFA:0000132
Parent terms: is a anatomical entity; is a portion of tissue
Child terms with annotated genes: proneural cluster (10); presumptive floor plate (15); anterior neural plate (50); posterior neural plate (198); midbrain hindbrain boundary neural plate (25); neural plate border (10)
Aspect: zebrafish anatomy

Genes expressed here (597):
- exd1: (Segmentation:1-4 somites, RNA in situ); (Segmentation:5-9 somites, RNA in situ); 1 more
- rrm1: (Segmentation:5-9 somites, RNA in situ); (Segmentation:10-13 somites, RNA in situ); 1 more
- ssb (small RNA binding exonuclease protection factor La): (Gastrula:Bud, RNA in situ); (Segmentation:1-4 somites, RNA in situ); 2 more
- imp4: (Segmentation:5-9 somites, RNA in situ); (Segmentation:1-4 somites, RNA in situ); 1 more
- irf4b: (Segmentation:10-13 somites, RNA in situ); (Segmentation:1-4 somites, RNA in situ); 1 more
- il17rd: (Gastrula:75%-epiboly, RNA in situ); (Segmentation:1-4 somites, RNA in situ); 7 more
- si:ch73-364h19.1: (Segmentation:10-13 somites, RNA in situ); (Segmentation:5-9 somites, RNA in situ); 1 more
- efhc1: (Segmentation:1-4 somites, RNA in situ); (Segmentation:10-13 somites, RNA in situ); 1 more
- cdc25b: (Segmentation:5-9 somites, RNA in situ); (Segmentation:1-4 somites, RNA in situ); 2 more
- fezf2: (Gastrula:75%-epiboly, RNA in situ); (Gastrula:50%-epiboly, RNA in situ); 5 more
- dact2: (Gastrula:Bud, RNA in situ) PMID:15539487; (Segmentation:1-4 somites, RNA in situ) PMID:15539487
- dnttip2: (Segmentation:5-9 somites, RNA in situ); (Segmentation:10-13 somites, RNA in situ); 1 more
- ccdc86: (Segmentation:10-13 somites, RNA in situ); (Segmentation:5-9 somites, RNA in situ); 1 more
- id1 (inhibitor of DNA binding 1, HLH protein): (Segmentation:1-4 somites, RNA in situ); (Segmentation:5-9 somites, RNA in situ); 7 more
- surf6: (Segmentation:10-13 somites, RNA in situ); (Segmentation:5-9 somites, RNA in situ); 1 more
- scube2: (Segmentation:1-4 somites, RNA in situ) PMID:16626681
- pax3a: (Gastrula:Shield, RNA in situ); (Gastrula:75%-epiboly, RNA in situ) PMID:18058915; 17 more
- eif4a2: (Segmentation:5-9 somites, RNA in situ); (Segmentation:1-4 somites, RNA in situ); 1 more
- pik3c2b: (Segmentation:10-13 somites, RNA in situ); (Segmentation:1-4 somites, RNA in situ); 1 more
- cdx1a: (Segmentation:5-9 somites, RNA in situ) PMID:17507415; (Gastrula:Bud, RNA in situ) PMID:17507415
- c1qbp (complement C1q binding protein): (Segmentation:1-4 somites, RNA in situ); (Segmentation:10-13 somites, RNA in situ); 1 more
- glud1b: (Segmentation:5-9 somites, RNA in situ); (Gastrula:Bud, RNA in situ)
- id:ibd1172: (Segmentation:5-9 somites, RNA in situ)
- mxi1: (Segmentation:10-13 somites, RNA in situ); (Segmentation:5-9 somites, RNA in situ); 1 more
- tll1: (Gastrula:Bud, RNA in situ) PMID:10375503
- si:dkey-27i16.2 (si:dkey-27i16.2): (Gastrula:Bud, RNA in situ); (Gastrula:Shield, RNA in situ); 4 more
- ext1a: (Segmentation:1-4 somites, RNA in situ) PMID:15614771
- lmo4la (LIM domain only 4-like a): (Gastrula:Germ-ring, RNA in situ); (Gastrula:50%-epiboly, RNA in situ); 9 more
- nhp2: (Segmentation:10-13 somites, RNA in situ); (Segmentation:5-9 somites, RNA in situ); 1 more
- creld2: (Segmentation:5-9 somites, RNA in situ); (Segmentation:10-13 somites, RNA in situ); 1 more
- lrrn1: (Segmentation:5-9 somites, RNA in situ); (Segmentation:10-13 somites, RNA in situ); 1 more
- atp6v0ca (ATPase H+ transporting V0 subunit ca): (Gastrula:Bud, RNA in situ) PMID:18356958; (Segmentation:5-9 somites, RNA in situ) PMID:18356958; 4 more
- asb11 (ankyrin repeat and SOCS box containing 11): (Gastrula:Bud, RNA in situ) PMID:21124961; (Gastrula:Bud, RNA in situ) PMID:16893969; 2 more
- rgcc: (Gastrula:50%-epiboly, RNA in situ); (Gastrula:Shield, RNA in situ); 4 more
- arxa: (Gastrula:Bud, RNA in situ) PMID:17341136
- hoxa5a: (Segmentation:10-13 somites, RNA in situ); (Segmentation:1-4 somites, RNA in situ); 1 more
- dnmt1: (Gastrula:Bud, RNA in situ); (Segmentation:1-4 somites, RNA in situ); 7 more
- xbp1: (Segmentation:1-4 somites, RNA in situ); (Segmentation:5-9 somites, RNA in situ); 1 more
- ca9 (carbonic anhydrase 9): (Segmentation:10-13 somites, RNA in situ); (Segmentation:5-9 somites, RNA in situ); 1 more
- vrtn: (Segmentation:1-4 somites, RNA in situ) PMID:28928283
- lratd1 (LRAT domain containing 1): (Segmentation:1-4 somites, RNA in situ); (Segmentation:10-13 somites, RNA in situ); 1 more
- pfkfb1: (Segmentation:5-9 somites, RNA in situ); (Gastrula:90%-epiboly, RNA in situ); 7 more
- pprc1: (Gastrula:Bud, RNA in situ); (Gastrula:Shield, RNA in situ); 4 more
- dla: (Segmentation:5-9 somites, RNA in situ) PMID:21124961; (Segmentation:5-9 somites, RNA in situ) PMID:9806913; 11 more
- itgb1b: (Segmentation:10-13 somites, RNA in situ); (Segmentation:5-9 somites, RNA in situ); 1 more
- nop2: (Segmentation:1-4 somites, RNA in situ); (Segmentation:5-9 somites, RNA in situ); 1 more
- pcdh7b: (Segmentation:5-9 somites, RNA in situ); (Segmentation:10-13 somites, RNA in situ); 1 more
- sp8b: (Segmentation:10-13 somites, RNA in situ); (Gastrula:Bud, RNA in situ); 7 more
- tomm20a: (Segmentation:1-4 somites, RNA in situ); (Segmentation:10-13 somites, RNA in situ); 1 more
- fzd4: (Segmentation:1-4 somites, RNA in situ) PMID:23349976
- kita: (Segmentation:10-13 somites, RNA in situ); (Segmentation:5-9 somites, RNA in situ); 1 more
- foxb1b: (Segmentation:10-13 somites, RNA in situ); (Segmentation:1-4 somites, RNA in situ); 10 more
- akap12b: (Segmentation:5-9 somites, RNA in situ); (Segmentation:10-13 somites, RNA in situ); 1 more
- cdr2l: (Segmentation:1-4 somites, RNA in situ); (Segmentation:5-9 somites, RNA in situ); 1 more
- tuba1b: (Segmentation:5-9 somites, RNA in situ)
- npm3: (Segmentation:10-13 somites, RNA in situ); (Segmentation:5-9 somites, RNA in situ); 1 more
- vbp1 (von Hippel-Lindau binding protein 1): (Gastrula:50%-epiboly, RNA in situ); (Gastrula:Shield, RNA in situ); 4 more
- spry4: (Gastrula:Germ-ring, RNA in situ); (Gastrula:90%-epiboly, RNA in situ); 7 more
- fzd7b: (Segmentation:5-9 somites, RNA in situ); (Segmentation:1-4 somites, RNA in situ); 3 more
- midn: (Gastrula:50%-epiboly, RNA in situ); (Gastrula:75%-epiboly, RNA in situ); 7 more
- etv5b: (Gastrula:50%-epiboly, RNA in situ); (Gastrula:75%-epiboly, RNA in situ); 5 more
- sox19b: (Segmentation:5-9 somites, RNA in situ) PMID:32320685; (Segmentation:5-9 somites, RNA in situ); 8 more
- kbtbd8: (Segmentation:10-13 somites, RNA in situ); (Segmentation:1-4 somites, RNA in situ); 1 more
- shha: (Gastrula:Bud, RNA in situ) PMID:15768401; (Gastrula:Bud, RNA in situ) PMID:17692837; 3 more
- lratb.1: (Gastrula:Germ-ring, RNA in situ); (Gastrula:Shield, RNA in situ); 5 more
- nid2a: (Segmentation:1-4 somites, RNA in situ); (Segmentation:5-9 somites, RNA in situ); 1 more
- hnf1ba: (Segmentation:1-4 somites, RNA in situ) PMID:15175248; (Gastrula:90%-epiboly, RNA in situ) PMID:15175248; 4 more
- zeb1b (zinc finger E-box binding homeobox 1b): (Segmentation:5-9 somites, RNA in situ); (Segmentation:10-13 somites, RNA in situ); 2 more
- emx1: (Gastrula:90%-epiboly, RNA in situ) PMID:16448861; (Gastrula:Bud, RNA in situ) PMID:15996547
- ccdc40: (Segmentation:5-9 somites, RNA in situ); (Segmentation:1-4 somites, RNA in situ); 1 more
- pla2g6: (Gastrula:75%-epiboly, RNA in situ) PMID:42196263
- dut (deoxyuridine triphosphatase): (Segmentation:1-4 somites, RNA in situ); (Segmentation:5-9 somites, RNA in situ); 1 more
- arr3b: (Gastrula:Germ-ring, RNA in situ); (Gastrula:75%-epiboly, RNA in situ); 4 more
- gja1b: (Segmentation:5-9 somites, RNA in situ)
- tpbg: (Segmentation:10-13 somites, RNA in situ); (Segmentation:5-9 somites, RNA in situ); 1 more
- ypel1: (Segmentation:5-9 somites, RNA in situ); (Segmentation:10-13 somites, RNA in situ); 1 more
- si:ch211-222l21.1: (Segmentation:5-9 somites, RNA in situ)
- znf488: (Gastrula:Germ-ring, RNA in situ); (Gastrula:Bud, RNA in situ); 7 more
- ltv1: (Segmentation:5-9 somites, RNA in situ); (Segmentation:1-4 somites, RNA in situ); 1 more
- rab11fip4a: (Gastrula:Bud, RNA in situ) PMID:16457799
- ccdc191: (Segmentation:1-4 somites, RNA in situ); (Segmentation:10-13 somites, RNA in situ); 1 more
- efnb1: (Segmentation:1-4 somites, RNA in situ); (Segmentation:10-13 somites, RNA in situ); 1 more
- tlc: (Gastrula:Bud, RNA in situ) PMID:17164418
- chrd (chordin): (Gastrula:Bud, RNA in situ) PMID:9441687
- nkx2.4b: (Segmentation:1-4 somites, RNA in situ) PMID:10529416
- tjp1a: (Segmentation:5-9 somites, RNA in situ); (Segmentation:5-9 somites, immunohistochemistry) PMID:19759292; 2 more
- rarga: (Segmentation:1-4 somites, RNA in situ); (Segmentation:10-13 somites, RNA in situ); 1 more
- sp5l: (Gastrula:Bud, RNA in situ) PMID:36244503; (Segmentation:10-13 somites, RNA in situ); 2 more
- robo3: (Segmentation:5-9 somites, RNA in situ); (Gastrula:Bud, RNA in situ); 7 more
- im:7159260: (Segmentation:5-9 somites, RNA in situ); (Segmentation:10-13 somites, RNA in situ); 7 more
- rrp36: (Segmentation:10-13 somites, RNA in situ); (Segmentation:5-9 somites, RNA in situ); 1 more
- cers6: (Segmentation:5-9 somites, RNA in situ) PMID:23203913
- pes1: (Segmentation:10-13 somites, RNA in situ); (Segmentation:5-9 somites, RNA in situ); 1 more
- wnt8b (wingless-type MMTV integration site family, member 8b): (Gastrula:Bud, RNA in situ) PMID:17341136; (Gastrula:Bud, RNA in situ) PMID:15996547
- riox2: (Segmentation:5-9 somites, RNA in situ); (Segmentation:1-4 somites, RNA in situ); 1 more
- prtga: (Segmentation:1-4 somites, RNA in situ) PMID:16881056
- abca1a: (Segmentation:1-4 somites, RNA in situ); (Segmentation:10-13 somites, RNA in situ); 1 more
- en2a: (Gastrula:Bud, RNA in situ) PMID:16488878
- bhlhe22: (Segmentation:1-4 somites, RNA in situ); (Segmentation:5-9 somites, RNA in situ); 2 more
- pcca: (Segmentation:10-13 somites, RNA in situ); (Segmentation:5-9 somites, RNA in situ); 1 more
- notch1a: (Gastrula:Bud, RNA in situ) PMID:31520602
- dpysl3: (Segmentation:5-9 somites, RNA in situ) PMID:22898304
- rnaseh2b: (Segmentation:10-13 somites, RNA in situ); (Segmentation:1-4 somites, RNA in situ); 1 more
- tmtc4: (Segmentation:5-9 somites, RNA in situ); (Segmentation:1-4 somites, RNA in situ); 1 more
- nrarpb: (Segmentation:5-9 somites, RNA in situ); (Segmentation:1-4 somites, RNA in situ); 1 more
- nr2f5: (Segmentation:5-9 somites, RNA in situ); (Gastrula:Shield, RNA in situ); 7 more
- arhgef1: (Segmentation:10-13 somites, RNA in situ); (Segmentation:5-9 somites, RNA in situ); 1 more
- fzd5: (Segmentation:1-4 somites, RNA in situ) PMID:23349976; (Gastrula:Bud, RNA in situ) PMID:15996547
- wnt1: (Gastrula:Bud, RNA in situ) PMID:16488878; (Gastrula:Bud, RNA in situ) PMID:15996547
- hoxa11b: (Segmentation:1-4 somites, RNA in situ); (Segmentation:10-13 somites, RNA in situ); 1 more
- fxr1: (Segmentation:10-13 somites, RNA in situ); (Segmentation:5-9 somites, RNA in situ); 1 more
- mllt3 (MLLT3 super elongation complex subunit): (Segmentation:5-9 somites, RNA in situ); (Segmentation:1-4 somites, RNA in situ); 1 more
- id2a: (Gastrula:Bud, RNA in situ) PMID:16252281
- sall1a: (Segmentation:10-13 somites, RNA in situ); (Segmentation:5-9 somites, RNA in situ); 1 more
- mycn: (Gastrula:Bud, RNA in situ) PMID:15661639
- mrpl37 (mitochondrial ribosomal protein L37): (Segmentation:10-13 somites, RNA in situ); (Segmentation:5-9 somites, RNA in situ); 1 more
- trmt1: (Segmentation:10-13 somites, RNA in situ); (Segmentation:1-4 somites, RNA in situ); 1 more
- her12: (Segmentation:1-4 somites, RNA in situ); (Segmentation:10-13 somites, RNA in situ); 1 more
- wu:fb16e05: (Segmentation:5-9 somites, RNA in situ)
- fbl: (Segmentation:1-4 somites, RNA in situ); (Segmentation:5-9 somites, RNA in situ); 1 more
- rpl7a: (Gastrula:75%-epiboly, RNA in situ) PMID:18356958; (Gastrula:Shield, RNA in situ) PMID:18356958; 4 more
- shisa2a: (Gastrula:50%-epiboly, RNA in situ); (Gastrula:Bud, RNA in situ); 4 more
- slc29a1a: (Segmentation:1-4 somites, RNA in situ); (Segmentation:5-9 somites, RNA in situ); 1 more
- sox2: (Segmentation:5-9 somites, RNA in situ); (Segmentation:5-9 somites, RNA in situ) PMID:25913037; 16 more
- noto: (Segmentation:5-9 somites, RNA in situ) PMID:18385257; (Segmentation:1-4 somites, immunohistochemistry) PMID:24498133; 2 more
- irx1a: (Gastrula:Bud, RNA in situ) PMID:16217788
- im:7152659: (Segmentation:10-13 somites, RNA in situ); (Segmentation:1-4 somites, RNA in situ); 1 more
- si:ch211-204c21.1: (Segmentation:1-4 somites, RNA in situ); (Segmentation:10-13 somites, RNA in situ); 1 more
- stmn1a: (Segmentation:10-13 somites, RNA in situ); (Segmentation:1-4 somites, RNA in situ); 1 more
- btg3: (Segmentation:5-9 somites, RNA in situ); (Segmentation:1-4 somites, RNA in situ); 1 more
- bzw1a: (Gastrula:75%-epiboly, RNA in situ) PMID:18356958; (Gastrula:Bud, RNA in situ) PMID:18356958; 4 more
- lin28ab: (Segmentation:1-4 somites, RNA in situ); (Segmentation:10-13 somites, RNA in situ); 1 more
- hk2: (Segmentation:1-4 somites, RNA in situ); (Segmentation:5-9 somites, RNA in situ); 1 more
- sp8a: (Segmentation:10-13 somites, RNA in situ); (Segmentation:5-9 somites, RNA in situ); 1 more
- hoxa9a: (Segmentation:1-4 somites, RNA in situ); (Segmentation:5-9 somites, RNA in situ); 1 more
- eif6: (Segmentation:5-9 somites, RNA in situ); (Segmentation:10-13 somites, RNA in situ); 1 more
- slc2a8: (Segmentation:1-4 somites, RNA in situ); (Segmentation:10-13 somites, RNA in situ); 1 more
- gsc: (Gastrula:Shield, RNA in situ); (Gastrula:50%-epiboly, RNA in situ); 5 more
- fzd9b: (Segmentation:1-4 somites, RNA in situ) PMID:23349976
- tiparp: (Gastrula:Bud, RNA in situ); (Segmentation:1-4 somites, RNA in situ); 7 more
- zic6: (Gastrula:90%-epiboly, RNA in situ) PMID:17503076; (Gastrula:Bud, RNA in situ) PMID:17503076; 1 more
- wdr46: (Segmentation:5-9 somites, RNA in situ); (Segmentation:10-13 somites, RNA in situ); 1 more
- pwp2h: (Segmentation:5-9 somites, RNA in situ); (Segmentation:10-13 somites, RNA in situ); 1 more
- sb:cb68: (Segmentation:1-4 somites, RNA in situ); (Segmentation:10-13 somites, RNA in situ); 1 more
- ift122: (Segmentation:5-9 somites, RNA in situ); (Segmentation:10-13 somites, RNA in situ); 1 more
- polr1c: (Segmentation:5-9 somites, RNA in situ); (Segmentation:10-13 somites, RNA in situ); 1 more
- mcmbp: (Segmentation:10-13 somites, RNA in situ); (Gastrula:Germ-ring, RNA in situ); 7 more
- nat10: (Segmentation:1-4 somites, RNA in situ); (Segmentation:5-9 somites, RNA in situ); 1 more
- otx2b: (Gastrula:90%-epiboly, RNA in situ) PMID:15843413; (Gastrula:90%-epiboly, RNA in situ) PMID:15708563; 13 more
- oprd1b: (Gastrula:Bud, RNA in situ) PMID:23226419
- utp23: (Segmentation:1-4 somites, RNA in situ); (Segmentation:5-9 somites, RNA in situ); 1 more
- sb:cb846: (Gastrula:Shield, RNA in situ); (Gastrula:Bud, RNA in situ); 7 more
- ip6k2a: (Segmentation:10-13 somites, RNA in situ); (Segmentation:5-9 somites, RNA in situ); 2 more
- foxb1a: (Segmentation:1-4 somites, RNA in situ); (Gastrula:Germ-ring, RNA in situ); 15 more
- pik3ip1: (Segmentation:5-9 somites, RNA in situ); (Segmentation:10-13 somites, RNA in situ); 1 more
- atp1b1a: (Segmentation:1-4 somites, RNA in situ); (Segmentation:10-13 somites, RNA in situ); 7 more
- cdx4: (Segmentation:1-4 somites, RNA in situ); (Gastrula:Bud, RNA in situ) PMID:17507415; 3 more
- isl1a: (Segmentation:5-9 somites, RNA in situ) PMID:17258188; (Segmentation:5-9 somites, RNA in situ) PMID:9425132; 8 more
- lfng: (Gastrula:90%-epiboly, RNA in situ); (Gastrula:75%-epiboly, RNA in situ); 7 more
- gemin5: (Segmentation:1-4 somites, RNA in situ); (Segmentation:10-13 somites, RNA in situ); 1 more
- ifrd2: (Segmentation:5-9 somites, RNA in situ); (Segmentation:1-4 somites, RNA in situ); 1 more
- dlst: (Segmentation:10-13 somites, RNA in situ); (Segmentation:5-9 somites, RNA in situ); 1 more
- troap: (Segmentation:5-9 somites, RNA in situ)
- sema4c (sema domain, immunoglobulin domain (Ig), transmembrane domain (TM) and short cytoplasmic domain, (semaphorin) 4C): (Segmentation:10-13 somites, RNA in situ); (Segmentation:5-9 somites, RNA in situ); 1 more
- sf3b2: (Segmentation:5-9 somites, RNA in situ); (Gastrula:Bud, RNA in situ)
- zgc:77614: (Segmentation:10-13 somites, RNA in situ); (Segmentation:5-9 somites, RNA in situ); 1 more
- noc3l: (Segmentation:10-13 somites, RNA in situ); (Segmentation:5-9 somites, RNA in situ); 1 more
- snai1b: (Segmentation:5-9 somites, RNA in situ) PMID:16344459; (Segmentation:1-4 somites, RNA in situ) PMID:23091072; 1 more
- gstm.1 (glutathione S-transferase mu, tandem duplicate 1): (Segmentation:1-4 somites, RNA in situ); (Segmentation:5-9 somites, RNA in situ); 1 more
- zic4: (Segmentation:1-4 somites, RNA in situ) PMID:17503076
- wnt11f2: (Gastrula:Bud, RNA in situ) PMID:15996547; (Segmentation:10-13 somites, RNA in situ); 2 more
- col18a1a: (Gastrula:Bud, RNA in situ); (Segmentation:5-9 somites, RNA in situ); 2 more
- si:ch211-202p1.5: (Segmentation:5-9 somites, RNA in situ); (Segmentation:1-4 somites, RNA in situ); 1 more
- fgf3: (Gastrula:90%-epiboly, RNA in situ) PMID:15175248; (Gastrula:Bud, RNA in situ) PMID:16958103; 1 more
- irx3b: (Segmentation:5-9 somites, RNA in situ) PMID:16217788; (Segmentation:1-4 somites, RNA in situ) PMID:16217788
- wu:fq19e02: (Gastrula:Bud, RNA in situ); (Segmentation:5-9 somites, RNA in situ)
- fzd10: (Segmentation:10-13 somites, RNA in situ); (Segmentation:5-9 somites, RNA in situ); 2 more
- zgc:66433: (Gastrula:75%-epiboly, RNA in situ); (Gastrula:50%-epiboly, RNA in situ); 4 more
- epha4b (eph receptor A4b): (Gastrula:Bud, RNA in situ) PMID:8149909
- smo: (Gastrula:Bud, RNA in situ) PMID:11493557
- atic: (Segmentation:10-13 somites, RNA in situ); (Segmentation:5-9 somites, RNA in situ); 1 more
- tpbg1b: (Segmentation:1-4 somites, RNA in situ); (Segmentation:5-9 somites, RNA in situ); 1 more
- zic5 (Zic family zinc finger 5): (Segmentation:10-13 somites, RNA in situ); (Gastrula:90%-epiboly, RNA in situ); 8 more
- rhov: (Segmentation:1-4 somites, RNA in situ); (Segmentation:5-9 somites, RNA in situ); 1 more
- csnk1db: (Gastrula:75%-epiboly, RNA in situ) PMID:18064361
- ift56: (Segmentation:5-9 somites, RNA in situ); (Segmentation:1-4 somites, RNA in situ); 1 more
- nxn: (Segmentation:10-13 somites, RNA in situ); (Segmentation:1-4 somites, RNA in situ); 1 more
- sipa1l1: (Segmentation:5-9 somites, RNA in situ)
- nkx2.2b: (Segmentation:10-13 somites, RNA in situ); (Segmentation:1-4 somites, RNA in situ); 1 more
- gpd1b: (Gastrula:Bud, RNA in situ); (Gastrula:50%-epiboly, RNA in situ); 7 more
- her5: (Gastrula:75%-epiboly, RNA in situ); (Gastrula:Germ-ring, RNA in situ); 4 more
- cmss1: (Segmentation:10-13 somites, RNA in situ); (Segmentation:1-4 somites, RNA in situ); 1 more
- im:7136505: (Segmentation:5-9 somites, RNA in situ); (Segmentation:1-4 somites, RNA in situ); 1 more
- sulf2a: (Segmentation:1-4 somites, RNA in situ); (Segmentation:10-13 somites, RNA in situ); 1 more
- pcdh17: (Segmentation:1-4 somites, RNA in situ) PMID:19449025
- notum1a: (Gastrula:Bud, RNA in situ) PMID:22669824; (Segmentation:5-9 somites, RNA in situ) PMID:22669824
- sb:cb597: (Segmentation:10-13 somites, RNA in situ); (Segmentation:5-9 somites, RNA in situ); 1 more
- pdss1: (Segmentation:10-13 somites, RNA in situ); (Segmentation:1-4 somites, RNA in situ); 1 more
- zic2a: (Gastrula:Germ-ring, RNA in situ); (Segmentation:1-4 somites, RNA in situ) PMID:18248235; 12 more
- map3k4: (Segmentation:1-4 somites, RNA in situ); (Segmentation:5-9 somites, RNA in situ); 1 more
- olig4: (Gastrula:Bud, RNA in situ) PMID:19425111; (Gastrula:Bud, RNA in situ) PMID:15731351; 4 more
- slirp: (Segmentation:5-9 somites, RNA in situ); (Segmentation:10-13 somites, RNA in situ); 1 more
- hspe1: (Segmentation:5-9 somites, RNA in situ); (Segmentation:1-4 somites, RNA in situ); 1 more
- mafba: (Gastrula:Bud, RNA in situ) PMID:15175248
- pax6b: (Gastrula:75%-epiboly, RNA in situ); (Gastrula:Shield, RNA in situ); 5 more
- hoxa4a: (Segmentation:1-4 somites, RNA in situ); (Segmentation:5-9 somites, RNA in situ); 1 more
- ccdc85b: (Segmentation:5-9 somites, RNA in situ); (Segmentation:10-13 somites, RNA in situ); 1 more
- celf2: (Segmentation:5-9 somites, RNA in situ) PMID:12763013
- aspnat: (Segmentation:5-9 somites, RNA in situ); (Segmentation:10-13 somites, RNA in situ); 1 more
- sh3gl1b: (Segmentation:10-13 somites, RNA in situ); (Segmentation:1-4 somites, RNA in situ); 1 more
- dscc1: (Segmentation:5-9 somites, RNA in situ); (Segmentation:1-4 somites, RNA in situ); 1 more
- sh3gl2a: (Segmentation:1-4 somites, RNA in situ); (Segmentation:10-13 somites, RNA in situ); 1 more
- msi1a: (Segmentation:5-9 somites, RNA in situ); (Gastrula:Bud, RNA in situ); 7 more
- lmx1bb (LIM homeobox transcription factor 1, beta b): (Gastrula:Bud, RNA in situ) PMID:15944182
- foxa2 (forkhead box A2): (Gastrula:90%-epiboly, RNA in situ) PMID:7687227; (Gastrula:Bud, RNA in situ) PMID:22480165
- nkx2-9: (Gastrula:Bud, RNA in situ) PMID:17307034
- cyp26a1: (Gastrula:90%-epiboly, RNA in situ); (Gastrula:75%-epiboly, RNA in situ); 8 more
- sema3fb: (Segmentation:5-9 somites, RNA in situ); (Segmentation:10-13 somites, RNA in situ); 1 more
- efna5a: (Segmentation:5-9 somites, RNA in situ); (Segmentation:1-4 somites, RNA in situ); 1 more
